Gene list: gabra6b
Species: Danio rerio
Database: FishEnrichr library GO Biological Process 2018
Set type: genes annotated to a Gene Ontology biological process

Genes (53):
abcb8, abcb9, abcc1, abcc2, abcc3, abcc4, abcc5, abcc8, abcc9, abcg2a, abcg2b, abcg2c, abcg2d, abcg4a, abcg4b, atp6v0e1, chrna5, chrna6, chrna7a, chrna9a, chrnb1, chrnb1l, chrnb2, chrnb4, chrnb5a,
chrnb5b, chrnd, chrne, chrng, gabra6a, gabrd, gabrg1, gabrg2, glrba, glrbb, mate4, nnr, p2rx1, p2rx2, p2rx5, p2rx7, p2rx8, si:ch211-39a7, slc19a3a, slc19a3b, slc28a1, slc47a2.1, slc47a3, slc47a4, tap2a,
ucp1, ucp2, ucp3
